response to increased oxygen levels
Homo sapiens, Harmonizome dataset GO Biological Process Annotations 2025

Any process that results in a change in state or activity of a cell or an organism (in terms of movement, secretion, enzyme production, gene expression, etc.) as a result of a stimulus reflecting an increase in the level of oxygen. (Gene Ontology, GO_0036296)

Link: http://amigo.geneontology.org/amigo/term/GO:0036296
Set type: biological process
Association: gene-biological process associations from curated gene annotations
Measurement: association by literature curation

Genes (7):
- ATP6AP1 (ATPase H+ transporting accessory protein 1)
- ATP6V0A2 (ATPase H+ transporting V0 subunit a2)
- ATP6V0D1 (ATPase H+ transporting V0 subunit d1)
- ATP6V1A (ATPase H+ transporting V1 subunit A)
- ATP6V1G1 (ATPase H+ transporting V1 subunit G1)
- VMA12 (vacuolar ATPase assembly factor VMA12)
- VMA22 (vacuolar ATPase assembly factor VMA22)
